Phenotype: absent visceral yolk sac
Species: Mus musculus
Database: Mouse Genome Informatics, Mammalian Phenotype annotations of single-gene genotypes
Description: absence of the extraembryonic tissue membrane, formed from the visceral endoderm and the extraembryonic mesoderm, which is located ventral to the embryonic disc and is connected to the presumptive midgut of the embryo
Identifier: MP:0011206
Parent terms: is a abnormal visceral yolk sac morphology

Genes whose perturbation gives this phenotype (4):
- Nodal (nodal growth differentiation factor): Nodal<TgR(MPSVNeo)413.dRob>/Nodal<TgR(MPSVNeo)413.dRob> PMID:1879365
- Wnt3 (WNT family member 3): Wnt3<tm1Brd>/Wnt3<tm1Brd> PMID:10431240
- Samd1 (sterile alpha motif domain containing 1): Samd1<tm1Pfi>/Samd1<tm1Pfi> PMID:36810619
- Lamc1 (laminin, gamma 1): Lamc1<tm1Edg>/Lamc1<tm1Edg> PMID:9885251
